ZNF446 (zinc finger protein 446)
Homo sapiens, ChEA3 tissue library, endocrine glands

Content: genes co-expressed with the factor in samples of this tissue

Co-expressed genes (300):
ZNF653, SART3, XAB2, PEX14, PHF8, DCAF15, CILP2, RIBC1, KAT8, ZNF420, ZNF155, LARP1B, CEP131, CCDC9, PRKRIP1, ZNF622, INO80B, FUBP3, CNTROB, SMG6, TRMT2A, TMEM222, DDX41, RAPGEFL1, TBL3,
CCDC136, YJEFN3, CDH24, AKAP8, CASC3, ZFYVE27, TBC1D22B, FBRS, ZNF324, GET3, FANCE, ZNF316, DDX24, GPT, CDKN2AIP, DRC4, NCAPH2, SPEF1, HDAC5, TMEM255B, TRIP6, MTHFSD, SNTA1, REM1, ZNF34,
BEND5, CTU1, DNAJA2, GPANK1, GMEB2, KRABD3, HTRA2, PRPF39, HDX, ZBTB17, PPP1R8, MAPKAPK2, THOC6, NDOR1, GATA2, PYROXD2, AKAP8L, LEMD3, SMYD5, MAGOH, MARK2, TBKBP1, ZNF282, ASIP, COMMD5,
KCNQ4, TFEB, RFX1, MBIP, GIGYF1, ZNF823, TOR1AIP1, DCLK2, PPP1R12C, MBD2, TLE6, GTF2F1, KLHL18, MYNN, OVGP1, DAGLA, TNPO2, DUS3L, ZFYVE1, TMEM59, MBD1, AC004985.12, HECTD2, RBM19, XKR6,
DYRK1B, ZKSCAN8P1, ASIC3, CABLES2, E4F1, SOS2, EIF1, TBC1D13, ZNF787, TMEM151A, EWSR1, DSCAML1, HSPBP1, MAP7D1, TUT1, DTX3, BRD1, FUBP1, ZNF646, SLC41A2, PHOSPHO2, PRRG2, CLASRP, CNOT3, FRAT1,
RP11-507K12.1, NAT9, GGT7, CIPC, RP11-320L11.2, SETD3, TDRD7, GPBP1L1, ZDHHC1, SENP1, MARK4, CCDC47, ING4, ZNF263, KATNB1, SPMIP6, NOP9, MAPRE1, CSDE1, ELL, FHL3, ZBTB21, ZBTB2, ARHGEF33, MIR1199,
LGI4, CMTR1, KEAP1, VPS37D, TOP3A, KDM5C, AFTPH, SFTPD, DAPK3, TGFBRAP1, TAC1, ARHGAP39, EXT2, ILRUN, SF3A2, FAM76B, ANKHD1, GOLGA8K, RSPH1, GATAD2A, CCNC, RP11-578F21.6, LRSAM1, PSEN1, LAS1L,
REPIN1, MXD1, TCFL5, HYI, C5orf34, ALKBH2, ZDHHC9, RABGEF1, ZNF300, MAST2, PLEKHM2, CTNNBL1, TBX2, LSM14B, C10orf90, ZNF473, FAM171A2, HCFC2, TMBIM6, CFAP43, ZNF565, UBTF, DDX47, TRMT61A, LAMP2,
PPT1, AHRR, PIP4K2C, ZNF513, CTB-16J4.1, SYS1-DBNDD2, BRAP, RASL10A, ZNF597, ERF, PRKAG2, APBB1, ZNF700, SEC16A, RAB2A, SRRT, PES1, RNF31, WDR38, SOBP, GNL1, P2RY2, KMT5A, ARFIP1, MORN1,
C1orf87, GJC2, RASGEF1C, DHX34, ZNF142, TYW1, ZNF628, CTNS, ZBTB49, AURKC, NPAS1, RTEL1-TNFRSF6B, PTPRA, KLHDC9, SCAF4, VPS45, ATXN1L, PABPN1, C11orf52, STX19, MOB3C, SYMPK, PPP1R3F, RMP64, SELENOV,
PPP6R2, ARPC4-TTLL3, CHD8, ARPP21, ZNF256, ATG16L1, PCYT2, ZHX1-C8orf76, CRHR2, DCAF5, CANX, SNAPC4, DRC2, SLC25A12, ODAM, SZRD1, KIAA0753, CTTNBP2, THRAP3, AC145212.2, MMGT1, TOM1, VAV2, ZSWIM4, LYPD1,
WDR19, KLHL17, PNRC2, C9orf43, SIK3, DHDDS, ELOVL7, ANKDD1B, RNMT, RAF1, RNF114, NOAZFP, ZNF654, GATAD2B, LIG1, AREL1, RHOA, UCK1, VAC14, TRAPPC10, TMEM81, UBN1, PROCA1, ZSCAN20, RAP1A
